# Zimmermann-Laband syndrome 3

Organism: Homo sapiens
Source: GenCC gene-disease validity submissions

Genes (1):
- KCNN3 (potassium calcium-activated channel subfamily N member 3): moderate (autosomal dominant, Ambry Genetics); strong (autosomal dominant, Labcorp Genetics (formerly Invitae)) PMID:31155282; strong (autosomal dominant, G2P) PMID:31155282; strong (autosomal dominant, PanelApp Australia) PMID:31155282

Identifier: MONDO:0032854
